GO term: G-protein activated inward rectifier potassium channel activity
Species: Homo sapiens
Database: Gene Ontology annotations
Description: Enables the transmembrane transfer of a potassium ion by an inwardly-rectifying voltage-gated channel, where the inward rectification is due to a voltage-dependent block of the channel pore by a G protein. An inwardly rectifying current-voltage relation is one where at any given driving force the inward flow of K+ ions exceeds the outward flow for the opposite driving force.
Identifier: GO:0015467
Synonyms: G protein activated inward rectifier potassium channel activity; G protein enhanced inward rectifier potassium channel activity; G-protein enhanced inward rectifier potassium channel activity; G-protein-activated inward rectifier potassium channel activity; G-protein-enhanced inward rectifier potassium channel activity
Parent terms: is a inward rectifier potassium channel activity
Aspect: molecular function
Evidence codes: IDA direct assay; IEA electronic annotation; NAS non-traceable author statement; TAS traceable author statement

Genes annotated directly (4):
- KCNJ9 (potassium inwardly rectifying channel subfamily J member 9): contributes to, IEA | enables, IEA
- KCNJ3 (potassium inwardly rectifying channel subfamily J member 3): contributes to, IEA | enables, IDA PMID:8804710; TAS PMID:8804710; IDA PMID:8868049; IEA
- KCNJ5 (potassium inwardly rectifying channel subfamily J member 5): contributes to, IEA | enables, IDA PMID:8558261; TAS PMID:8834003; IDA PMID:8868049; IEA
- KCNJ6 (potassium inwardly rectifying channel subfamily J member 6): enables, TAS PMID:7550338; IEA

Complexes and other annotated entities (1):
- I(KACh) inward rectifier potassium channel complex: enables, NAS PMID:19703462
